# TP-040n

Organism: Homo sapiens
Source: Probes & Drugs

Targets (16):
- HTR5A (5-hydroxytryptamine receptor 5A): biochemical pActivity 5.25
- HRH3 (histamine receptor H3): biochemical pActivity 7.03
- SLC6A3 (solute carrier family 6 member 3): biochemical pActivity 6.07
- TMEM97 (transmembrane protein 97): biochemical pActivity 5.84
- HTR2B (5-hydroxytryptamine receptor 2B): biochemical pActivity 6.54
- HTR7 (5-hydroxytryptamine receptor 7): biochemical pActivity 6.48
- HRH2 (histamine receptor H2): biochemical pActivity 6.84
- SLC6A2 (solute carrier family 6 member 2): biochemical pActivity 5.52
- HTR2A (5-hydroxytryptamine receptor 2A): biochemical pActivity 6.14
- HTR6 (5-hydroxytryptamine receptor 6): biochemical pActivity 6.22
- HRH4 (histamine receptor H4): biochemical pActivity 6.16
- HTR2C (5-hydroxytryptamine receptor 2C): biochemical pActivity 6.58
- ADRA2C (adrenoceptor alpha 2C): biochemical pActivity 6.38
- SIGMAR1 (sigma receptor chaperone 1): biochemical pActivity 6.9
- ADRA2B (adrenoceptor alpha 2B): biochemical pActivity 6.35
- HTR1D (5-hydroxytryptamine receptor 1D): biochemical pActivity 5.72
